Organism: Bos taurus
Source: Gene Ontology annotations
Aspect: molecular function
Evidence codes: IEA electronic annotation; ISS sequence or structural similarity

Genes annotated directly (2):
- ME1 (malic enzyme 1): enables, IEA
- FAHD1 (fumarylacetoacetate hydrolase domain containing 1): enables, IEA; ISS

GO term: oxaloacetate decarboxylase activity
Catalysis of the reaction: H+ + oxaloacetate = CO2 + pyruvate.
Identifier: GO:0008948
Synonyms: oxalacetic acid decarboxylase activity; oxaloacetate carboxy-lyase (pyruvate-forming)
Parent terms: is a carboxy-lyase activity
